Organism: Homo sapiens
Source: Enrichr library Rummagene kinases
Set type: gene sets mined from supplementary tables of open-access papers
Resource: https://rummagene.com/

Genes (540):
A2M, ABCB1, ABCC3, ACADVL, ACSS1, ACTA1, ACTG1, ADAMTSL1, ADH4, AHNAK, AIM2, ALDH18A1, ALG10, ALG10B, ANAPC4, ANGEL1, ANKRD37, ANKRD45, ANO9, APCDD1, APOE, ARHGEF10L, ARL16, ARRDC3, ASTN2,
ATP11C, ATP1B4, ATP2B4, ATP6V1C2, B4GALT1, BAZ1B, BCOR, BEX4, BHLHE40, BICRAL, BIK, BLK, BLTP2, BMP5, BMPR1B, BOD1, BOD1L2, BPIFB4, BZW2, CACNA1E, CADM2, CAPN8, CAPS2, CATIP, CAVIN2,
CCDC152, CCDC169-SOHLH2, CCDC172, CCDC184, CCDC88A, CCDC9B, CCNE1, CD36, CD5, CD53, CDCA3, CDH4, CDK5RAP3, CDKN1C, CEACAM1, CEACAM5, CEACAM6, CEACAM7, CEMIP, CES1, CES1P1, CGA, CHIC1, CHKA, CHRNA3,
CHST11, CIB2, CIITA, CKAP4, CLEC1B, CLRN3, CMIP, CNBD1, CNTN1, COL10A1, COL16A1, COL17A1, COL1A2, COPS6, COX6A2, CPXM1, CR1, CR1L, CRTAP, CSN2, CTTN, CTXN2, CTXND1, CX3CL1, CXCL14,
CYP26C1, CYP2F1, CYP2F2P, CYP2R1, CYP2S1, CYP2U1, CYP3A43, CYP3A5, CYP4X1, DCC, DCTN5, DDX39B, DEFA5, DENND6A, DHRS2, DIP2C, DKK4, DLX1, DNAAF5, DNAAF9, DOK4, DPEP3, DRGX, DTX3L, DUSP16,
DYNC2H1, EDIL3, EGLN3, EIF5A2, ENC1, ENO2, ENPP3, ENTHD1, EOMES, ERC1, ERRFI1, EZHIP, F2RL1, FABP1, FABP4, FAM170A, FAM234B, FBXO46, FGF13, FGF19, FHL5, FILIP1, FKBP4, FN1, FNBP4,
FOS, FOSL2, FOXI3, FOXJ2, FOXR2, FREM1, FRMD7, FST, FSTL3, FSTL5, FTH1P19, FTHL17, FXYD1, FXYD3, GABRA3, GABRE, GALC, GCG, GCGR, GDNF, GET4, GIGYF1, GIMAP6, GJB6, GLG1,
GLRB, GNAS, GPR15LG, GPR88, GPRC5A, GREM2, GRHL1, GRIN3A, GSTCD, GTSF1, H2BC13, HABP4, HACL2, HAS3, HAUS7, HEBP1, HEPHL1, HERPUD1, HEYL, HIP1, HIPK1, HNF4G, HOXB6, HPDL, HRH3,
HS3ST5, IAPP, IER5L, IFI27, IFI27L1, IFI27L2, IFIH1, IFIT1, IFIT1B, IFIT3, IFITM2, IFITM3, IFRD1, IGDCC4, IGFBP7, IL1R1, ILKAP, INCA1, INHBA, INSL3, INTS7, IQGAP3, IRAG2, ITGA1, ITIH2,
JCHAIN, KAT5, KCNA6, KCND2, KCNE1, KCNJ1, KIF22, KIFC2, KIR2DL1, KIR2DL2, KIR2DL3, KIR2DL4, KIR2DL5A, KIR2DL5B, KIR2DP1, KIR2DS1, KIR2DS2, KIR2DS3, KIR2DS4, KIR2DS5, KIR3DL1, KIR3DL2, KIR3DL3, KIR3DP1, KIR3DS1,
KLHL40, KRT25, KRT33A, KRT40, KRT86, KRTAP11-1, LAMB1, LAMP1, LAP3, LCN8, LDHA, LDHC, LENEP, LENG8, LGALS3, LGI2, LIPA, LMBR1, LMO2, LMX1A, LOXHD1, LPIN3, LRP12, LRRC18, LRRC4B,
LSMEM1, LUC7L3, LY6E, LYVE1, MAFF, MAGEA10, MAGEA11, MAGEA3, MAGEA4, MAGEA6, MAGEA8, MAGEA9, MAGEA9B, MAGEB16, MAGEB6, MAGEB6B, MAGEC2, MC5R, MGAT5, MGST3, MLANA, MMP23B, MMP27, MMP8, MRPL11,
MRPL15, MSX2, MTERF4, MTMR11, MUC20, MX1, MX2, MXD3, MYCBP2, MYH13, MYL1, MYL6, MYO10, MYO16, MYOC, NALCN, NBEA, NDN, NDRG1, NEDD8, NETO2, NIPAL4, NKX2-3, NLGN4X, NLGN4Y,
NLRP2, NLRP7, NOL4L, NOSTRIN, NOXO1, NPAS2, NPAS3, NPC1L1, NPL, NPY4R, NPY4R2, NTN3, NXT2, OAS2, OR52E6, OR52E8, OSBPL6, OSBPL7, OTOG, P4HA1, PACC1, PADI1, PAN2, PANX3, PAPSS1,
PAQR5, PARM1, PARP10, PAX7, PCDH10, PCDHB1, PCED1B, PCNX2, PFKFB4, PJA1, PLCD3, PLCG2, PNISR, PNMA5, PNMA6E, PNMA6F, PNN, POLL, POLQ, POU3F4, PPP1R14C, PRSS41, PSG1, PSG3, PSG4,
PSG6, PSG7, PSG8, PSG9, PTCH1, QSOX1, R3HDM4, RAB23, RABGGTB, RANBP2, RBL2, RBM33, RBM5, RBMS2, RCAN2, RCCD1, RCN1, REC114, RERGL, RGS18, RGS3, RHPN2, RHPN2P1, RIGI, RNF41,
ROBO1, RPL12, RPL26, RPL26L1, RPL27A, RPL37, RPL4, RPL7A, RPN1, RPS10, RPS6KA1, RPS8, RPUSD4, RRAS, RYR2, S100A14, SAMHD1, SARM1, SCAF11, SCNN1B, SDHA, SDR16C5, SDR42E2, SEC14L1, SELENON,
SERPINE1, SEZ6L, SGPP1, SHISAL2B, SIX3, SLC12A3, SLC15A2, SLC15A3, SLC22A1, SLC22A3, SLC25A42, SLC26A2, SLC26A6, SLC27A6, SLC2A1, SLC2A14, SLC2A3, SLC30A1, SLC30A8, SLC38A8, SLC39A12, SLC3A1, SLC43A1, SLC6A11, SLC6A8,
SMAD9, SOHLH2, SPACA3, SPCS1, SPINK1, SPIRE2, SPRR4, SPTBN1, SRSF5, SSX1, SSX2, SSX2B, SSX3, SSX4, SSX4B, SSX5, SSX6P, SSX7, SSX8P, SSX9P, STAB2, STARD13, STAT1, STK36, STYXL2,
SULF2, SUV39H2, TAX1BP1, TBX5, TCEAL9, TDO2, TFDP1, TFDP3, TFEC, TGOLN2, TM4SF1, TMEM117, TMEM141, TMEM52B, TMPRSS11F, TMTC2, TNFRSF19, TNFRSF21, TNFSF10, TNFSF18, TNNT3, TP53I11, TPO, TRAK2, TRAPPC3L,
TRIM25, TRIML2, TROAP, TRPV3, TSPYL1, TSPYL6, TTF2, TTLL13, TYSND1, UBN1, UTS2B, VDAC2, VEGFB, VMA21, VPS13D, WDR17, WDR24, WNT11, WNT3A, WNT5A, WWP1, XIRP2, XK, XRCC2, YKT6,
ZBTB26, ZDBF2, ZMYND8, ZNF322, ZNF334, ZNF431, ZNF486, ZNF506, ZNF638, ZNF679, ZNF706, ZNF722, ZNF735, ZRSR2, ZRSR2P1

Set: PMC9288482-41419 2022 5078 MOESM12 ESM.xlsx-PDO2 Vs PDO2 KIT-Table S4 Differential Gene Expression Analyses Between KIT-negative And KIT-positive Subcutaneous Tumors KIT
Study: PMC9288482
